LONP2
Homo sapiens, miEAA, miRTarBase mature

microRNAs (23):
hsa-miR-1-3p hsa-miR-1182 hsa-miR-1287-5p hsa-miR-129-5p hsa-miR-1304-3p hsa-miR-155-5p hsa-miR-1915-3p hsa-miR-193b-3p hsa-miR-22-3p hsa-miR-30c-2-3p hsa-miR-3135b hsa-miR-320a-3p hsa-miR-3664-5p hsa-miR-3672 hsa-miR-3692-5p hsa-miR-4524a-3p hsa-miR-4524b-3p hsa-miR-4639-3p hsa-miR-505-5p hsa-miR-6764-5p hsa-miR-6794-3p hsa-miR-6864-3p hsa-miR-8055
